GOBP_VACUOLAR_PROTON_TRANSPORTING_V_TYPE_ATPASE_COMPLEX_ASSEMBLY
Homo sapiens, MSigDB 2026.2.Hs, GO biological process

vacuolar proton-transporting V-type ATPase complex assembly

Exact source: GO:0070072

Members (8):
- ALDOB (aldolase, fructose-bisphosphate B)
- ATP6V1B1 (ATPase H+ transporting V1 subunit B1)
- DMXL1 (Dmx like 1)
- DMXL2 (Dmx like 2)
- TM9SF4 (transmembrane 9 superfamily member 4)
- VMA12 (vacuolar ATPase assembly factor VMA12)
- VMA21 (vacuolar ATPase assembly factor VMA21)
- VMA22 (vacuolar ATPase assembly factor VMA22)
